Curated gene-disease associations, DisGeNET
Organism: Homo sapiens

Hypochondroplasia (disorder): FGFR3
Hypochromic anemia: STEAP3
Hypocomplementemic urticarial vasculitis: DNASE1L3
Hypodontia and nail dysgenesis: MSX1
Hypodynamia: APOD, GCH1, OPRL1
Hypodysfibrinogenemia: FGG
Hypoglycemia, leucine-induced: ABCC8
Hypohidrosis, enamel hypoplasia, palmoplantar keratoderma, intellectual disability syndrome: COG6
Hypokalemic Periodic Paralysis, Type 2: SCN4A, KCNJ2
Hypokalemic periodic paralysis type 1: CACNA1S, SCN4A, KCNJ18
Hypokinesia: APOD, GCH1, OPRL1
Hypokinesia, Antiorthostatic: APOD, GCH1, OPRL1
Hypolipoproteinemias: LPA
Hypomagnesemia: ATP1A1
Hypomagnesemia 1, Intestinal: TRPM6
Hypomagnesemia 2, renal: FXYD2, HNF1B
Hypomagnesemia 4, Renal: EGF
Hypomagnesemia 5, Renal, with Ocular Involvement: CLDN19
Hypomagnesemia, CTCAE: ATP1A1
Hypomineralized amelogenesis imperfecta: PEX1, ODAPH
Hypomyelination, Global Cerebral: SLC25A12
Hypoparathyroidism: CASR
Hypoparathyroidism - X-linked: GCM2
Hypoparathyroidism familial isolated: PTH, GCM2, CASR
Hypophosphatasia: ALPL, P2RX7
Hypophosphatasia, Perinatal Lethal: ALPL
Hypophosphatemia: SLC34A1, FGFR1, NR1I2
Hypophosphatemic Rickets: FGF23
Hypophosphatemic Rickets, Autosomal Recessive, 1: DMP1
Hypophosphatemic Rickets, Autosomal Recessive, 2: ENPP1
Hypophosphatemic Rickets, X-Linked Dominant: PHEX, CLCN5
Hypophosphatemic Rickets, X-Linked Recessive: CLCN5, PHEX
Hypopigmentation disorder: EPG5, RHOA, GLI3
Hypopigmentation-immunodeficiency disease: RAB27A, MYO5A
Hypopituitarism and septooptic 'dysplasia': HESX1
Hypoplasia of corpus callosum: LNPK
Hypoplasia of terminal phalanges: KCNH1
Hypoplasia of the optic nerve: HESX1, PAX6
Hypoplasia of thumb: RPL11, RPS19
Hypoplasia or aplasia of radius, unilateral: RPL26
